Curated Gene Ontology annotations of one organism
Evidence codes: ISS sequence or structural similarity

fructan beta-(2,1)-fructosidase activity (molecular function, GO:0033948)
- 1-FEH (Fructan 1-exohydrolase): enables, ISS

Organism: Leymus chinensis
